# negative regulation of vascular associated smooth muscle contraction

Organism: Mus musculus
Source: Gene Ontology annotations
Aspect: biological process
Evidence codes: IEA electronic annotation; IMP mutant phenotype; ISO sequence orthology

Any process that stops, prevents or reduces the frequency, rate or extent of vascular smooth muscle contraction.

Genes annotated directly (5):
- Arhgap42 (Rho GTPase activating protein 42): acts upstream of or within, IMP PMID:24335996
- C3 (complement component 3): involved in, ISO
- Dock4 (dedicator of cytokinesis 4): involved in, ISO
- Dock5 (dedicator of cytokinesis 5): involved in, IEA; ISO
- Stub1 (STIP1 homology and U-Box containing protein 1): involved in, ISO; IEA

Identifier: GO:1904694
Synonyms: down regulation of vascular smooth muscle contraction; down-regulation of vascular smooth muscle contraction; downregulation of vascular smooth muscle contraction; negative regulation of vascular smooth muscle contraction
Parent terms: is a regulation of vascular associated smooth muscle contraction; is a negative regulation of vasoconstriction; is a negative regulation of smooth muscle contraction
Regulates: negatively regulates vascular associated smooth muscle contraction
